Organism: Mus musculus
Source: Gene Ontology annotations
Aspect: biological process
Evidence codes: IMP mutant phenotype

Genes annotated directly (1):
- Ppp2r1a (protein phosphatase 2, regulatory subunit A, alpha): acts upstream of or within, IMP PMID:24899574

GO term: meiotic spindle elongation
The lengthening of the distance between poles of the spindle during a meiotic cell cycle.
Identifier: GO:0051232
Synonyms: spindle elongation during meiosis
Parent terms: is a spindle elongation; is a meiotic cell cycle process; part of meiotic spindle organization; part of meiotic chromosome segregation
